ZFP91 (ZFP91 zinc finger protein, atypical E3 ubiquitin ligase)
Homo sapiens, ChEA3 tissue library, adipose

Content: genes co-expressed with the factor in samples of this tissue

Co-expressed genes (300):
ANKIB1, TRIM44, XIAP, BBX, ITCH, SPIN1, PDS5A, EXOC5, STAM2, MTDH, PRKD3, CDC27, ZFR, DPP8, KPNA1, SRPK2, YES1, PAK2, GNG12, SMARCAD1, DCAF17, MAP3K7, MTREX, KIF5B, ZNF770,
LMBRD2, ASB7, FAM20B, PRPF40A, OTUD6B, RB1CC1, APPBP2, RIMOC1, KRR1, HAUS6, RPAP3, SEL1L, NAA30, CHM, ZNF12, SLC26A2, AKAP10, SLC25A40, PARVA, NUDT21, TOPBP1, EFR3A, ATP6V1C1, SMAD5, SEC24A,
SUZ12, FHIP2A, PRKAR1A, ZBTB6, DIS3, USP1, SEC23IP, XPO4, SOCS4, AGPS, APPL1, CLCN3, JADE3, CUL2, RAB3GAP2, CPNE3, UTP14C, MTPN, TBC1D23, ARB2A, RDX, CUL5, SLC30A9, PRDM10, FYTTD1,
UFL1, TAF1B, NEDD1, TBK1, ESF1, ATE1, ARL5A, SDAD1, CHIC1, PDCD6IP, ZKSCAN8, ZBTB41, SOCS6, NAPEPLD, FKTN, FBXO28, CLINT1, ETAA1, FAM168B, CEP120, BNIP2, LRRC40, G2E3, PRRC1, MAPK8,
ZNF24, TTC3, SSR1, INTS2, MAP3K2, USP12, SETD7, GXYLT1, PTAR1, ACAP2, ZBTB24, CUL4A, HNRNPR, ZBTB33, RNMT, SUPT16H, XPR1, LZIC, TMX3, ABRAXAS2, NUCKS1, VHL, LIN54, ATP11C, ARCN1,
ACTR2, RCBTB1, DHX36, PALS1, XRCC5, TAF2, WASHC4, PSMD5, KCTD9, INIP, OSBP, ARL13B, CCSER2, RBBP9, XPO7, TM9SF3, BRCC3, ZNF354C, ZNF501, FAR1, SYNCRIP, ABHD13, NCKAP1, ZNF148, TGOLN2,
TMEM65, PSEN1, KTN1, CMTR2, SERINC3, MOB1B, ZBTB44, TFAM, RPS6KC1, TMED8, PPP2R5E, LRRC58, SCARB2, C2orf69, PTPN11, FNDC3A, SENP6, RFC1, FAM217B, UBE3A, GSPT1, DNAJB14, DEK, VEZT, TMED10,
COMMD2, SNRNP48, UTP23, RBAK, SPAST, CDK19, CDC40, RAB3GAP1, POLK, C6orf89, YWHAZ, ANKRD13C, MIB1, YME1L1, SLAIN2, ATF2, SNX14, ERI1, CGGBP1, TTC33, TASOR, BCLAF1, HMGXB4, ACBD5, TEAD1,
ARPP19, PTER, UFM1, BLZF1, KLHL28, MSANTD4, ARHGAP12, TRIM23, NEK1, OSBPL8, DHX29, EIF2S1, ATAD1, PAPOLA, TNPO3, SIKE1, PWWP2A, HCFC2, PAFAH1B1, CRCP, ZHX1, PKN2, FEM1C, SLC35B4, FZD6,
TPP2, LIG4, MAPK14, SOWAHC, MTMR2, PI4K2B, ALKBH8, AP1AR, GTF3C4, NUP160, SMC5, TBCEL, USO1, ZBTB2, MAN1A2, RAD18, BAG5, KLHL20, DNM1L, SMC2, TMEM106B, TCEA1, GUF1, TTF1, ZBTB11,
TSNAX, ZZZ3, RP2, MAPRE1, UBP1, PDIK1L, TCF12, SASS6, FIGNL1, METTL14, PHAX, BTBD1, RAB30, PIK3C2A, AFF4, ZNF92, KCTD20, SLC10A7, TWF1, RAB33B, MIS18BP1, DHX9, POGLUT3, PIKFYVE, PCYT1A,
PJA2, CHUK, SLC30A6, RMI1, PPP4R1, SREK1IP1, RB1, EDEM1, TNKS2, CASD1, RNASEL, ZNF41, UHMK1, ATMIN, ITGB1, CUL1, LARP1B, AP1G1, MAP4K5, LRP6, PGGT1B, TMEM181, UBQLN1, NRAS, RNF138
